glycerophospholipid biosynthetic process
Caenorhabditis elegans, Gene Ontology annotations

The chemical reactions and pathways resulting in the formation of glycerophospholipids, any derivative of glycerophosphate that contains at least one O-acyl, O-alkyl, or O-alkenyl group attached to the glycerol residue.

Identifier: GO:0046474
Synonyms: glycerophospholipid anabolism; glycerophospholipid biosynthesis; glycerophospholipid formation; glycerophospholipid synthesis; phosphoglyceride biosynthesis; phosphoglyceride biosynthetic process
Parent terms: is a glycerophospholipid metabolic process; is a phospholipid biosynthetic process; is a glycerolipid biosynthetic process
Child terms with annotated genes: GPI anchor biosynthetic process (29); phosphatidylethanolamine biosynthetic process (14); phosphatidic acid biosynthetic process (9); phosphatidylglycerol biosynthetic process (3); phosphatidylcholine biosynthetic process (11); phosphatidylserine biosynthetic process (3); phosphatidylinositol biosynthetic process (3); CDP-diacylglycerol biosynthetic process (6); phosphatidylinositol phosphate biosynthetic process (23)
Aspect: biological process
Evidence codes: IBA biological aspect of ancestor

Genes annotated directly (1):
- H32C10.1 (Cat eye syndrome critical region protein 5;Host attachment protein): involved in, IBA

Further genes annotated to more specific terms (90):
abhd-5.1, abhd-5.2, acl-1, acl-12, acl-2, acl-6, age-1, arv-1, atl-1, bus-24, C14B9.3, C56A3.8, cdgs-1, cept-1, cept-2, cka-1, cka-2, ckb-1, ckb-2, ckb-3, ckb-4, ckc-1, crls-1, D1069.3, dgk-3,
dgk-4, dgk-5, ept-1, F30A10.3, F35C11.4, F36H9.5, F49E12.12, F49E8.8, figo-1, inpp-4B, lfe-2, lid-1, mboa-6, mboa-7, mppe-1, pcyt-1, pcyt-2.1, pcyt-2.2, pgap-2, pgap-3, pgs-1, pifk-1A, pifk-1B, piga-1, pigb-1,
pigc-1, pigg-1, pigk-1, pigl-1, pigm-1, pign-1, pigo-1, pigq-1, pigs-1, pigu-1, pigv-1, pigw-1, piki-1, pisy-1, pld-1, pmt-1, pmt-2, ppk-1, ppk-2, ppk-3, psd-1, pssy-1, pssy-2, T20F7.3, T23B12.5,
T23G11.7, ttc-7, ttx-7, unc-26, vacl-14, vps-34, Y18H1A.11, Y22D7AR.6, Y34B4A.2, Y38F1A.8, Y48E1B.17, Y71F9B.2, ZC8.6, ZK185.4, ZK792.7
